microRNA set: positive regulation of hormone secretion (GO:0046887)
Species: Mus musculus
Database: miEAA, GO Annotations indirect mature

microRNAs (50):
mmu-miR-3089-5p, mmu-miR-466p-5p, mmu-miR-105, mmu-miR-129-2-3p, mmu-miR-19a-3p, mmu-miR-425-5p, mmu-miR-3087-3p, mmu-miR-3062-5p, mmu-miR-7b-5p, mmu-miR-466k, mmu-miR-466i-5p, mmu-miR-466a-5p, mmu-miR-297b-5p, mmu-miR-344e-3p, mmu-miR-17-5p, mmu-miR-1195, mmu-miR-320-3p, mmu-miR-3085-3p, mmu-miR-1199-5p, mmu-miR-466l-5p, mmu-miR-340-5p, mmu-miR-204-5p, mmu-miR-1192, mmu-miR-134-5p, mmu-miR-3964,
mmu-miR-181a-5p, mmu-miR-10a-3p, mmu-miR-129-1-3p, mmu-miR-344d-3p, mmu-miR-410-3p, mmu-miR-149-5p, mmu-miR-7a-5p, mmu-miR-3064-5p, mmu-miR-297c-5p, mmu-miR-335-3p, mmu-miR-19b-3p, mmu-miR-1187, mmu-miR-673-5p, mmu-miR-541-5p, mmu-miR-653-5p, mmu-miR-27a-3p, mmu-miR-297a-5p, mmu-miR-324-3p, mmu-miR-27a-5p, mmu-miR-380-3p, mmu-miR-466d-5p, mmu-miR-9-5p, mmu-miR-466e-5p, mmu-miR-27b-3p, mmu-miR-495-3p
